Gene list: FAMOXADONE
Species: Homo sapiens
Database: Harmonizome dataset DrugBank Drug Targets
Description: A racemate composed of equimolar amounts of (R)- and (S)-famoxadone. A fungicide, it is highly against spore germination and mycelial growth of sensitive fungi, and is used in agriculture for the control of various fungal diseases. (Chemical Entities of Biological Interest Ontology, CHEBI_59340)
Link: http://www.drugbank.ca/drugs/DB07778
Set type: drug
Association: protein-drug associations by manual literature curation
Measurement: association by literature curation

Genes (9):
CYC1, UQCR10, UQCR11, UQCRB, UQCRC1, UQCRC2, UQCRFS1, UQCRH, UQCRQ
